Organism: Homo sapiens
Source: miEAA, miRTarBase mature

microRNAs (16):
- hsa-miR-4283
- hsa-miR-6165
- hsa-miR-3184-5p
- hsa-miR-1286
- hsa-miR-888-5p
- hsa-miR-320a-3p
- hsa-miR-5681a
- hsa-miR-6813-5p
- hsa-miR-761
- hsa-miR-214-3p
- hsa-miR-4285
- hsa-miR-6085
- hsa-miR-423-5p
- hsa-miR-3619-5p
- hsa-miR-25-5p
- hsa-miR-371a-5p

microRNA set: BANP
